Organism: Homo sapiens
Source: Probes & Drugs

Targets (4):
- ALOX15 (arachidonate 15-lipoxygenase): biochemical pActivity 4.6
- HSD17B10 (hydroxysteroid 17-beta dehydrogenase 10): biochemical pActivity 5.3
- KDM4E (lysine demethylase 4E): biochemical pActivity 4.55
- MAPT (microtubule associated protein tau): biochemical pActivity 4.62

Compound: N-Acetyl-D-cysteine
